uracil DNA N-glycosylase activity
Schizosaccharomyces pombe, Gene Ontology annotations

Catalysis of the cleavage of the N-C1' glycosidic bond between the damaged DNA base and the deoxyribose sugar, releasing a free base and leaving an apyrimidinic (AP) site. Enzymes with this activity recognize and remove uracil bases in DNA that result from the deamination of cytosine or the misincorporation of dUTP opposite an adenine.

Identifier: GO:0004844
Synonyms: uracil-DNA glycosylase activity
Parent terms: is a deaminated base DNA N-glycosylase activity
Aspect: molecular function
Evidence codes: EXP inferred from experiment; IBA biological aspect of ancestor; IDA direct assay; IEA electronic annotation

Genes annotated directly (2):
- thp1 (uracil DNA N-glycosylase Thp1): enables, EXP PMID:12711670; IDA PMID:18789404; IBA
- ung1 (uracil-DNA N-glycosylase Ung1): enables, IDA (part of base-excision repair) PMID:12810074; IEA; IBA
